Disease: Mucopolysaccharidosis type 10
Species: Homo sapiens
Database: Orphanet rare diseases and associated genes
Identifier: ORPHA:662216
Parent terms: is a Mucopolysaccharidosis; is a Neurometabolic disease; is a Rare syndromic intellectual disability without multiple congenital anomalies/dysmorphic syndrome; is a Lysosomal storage disease with skeletal involvement

Associated genes (1):
- ARSK (arylsulfatase family member K): disease-causing germline mutation(s), PMID:34916232
